# GO0051103 dna ligation involved in dna repair

Organism: Mus musculus
Source: miEAA, miRWalk GO mature

microRNAs (2):
mmu-miR-124-3p, mmu-miR-30e-5p
